SPAG7 (Homo sapiens): relations recorded in curated interaction databases

SPAG7 interacts with ABHD16A (BIND/IntAct/BioGRID) [PMID 14667819]; ACAT2 (BioGRID) [PMID 35831314]; BRD3 (BioGRID) [PMID 30554943]; CBX3 (BioGRID) [PMID 34079125]; DYNC2H1 (BioGRID) [PMID 35831314]; EGFR (BioGRID) [PMID 28065597]; EWSR1 (BioGRID) [PMID 24999758]; H2BC10 (IntAct/BioGRID) [PMID 25281560, 34079125]; H2BC4 (IntAct/BioGRID) [PMID 25281560, 34079125]; H2BC6 (IntAct/BioGRID) [PMID 25281560, 34079125]; H2BC7 (IntAct/BioGRID) [PMID 25281560, 34079125]; H2BC8 (IntAct/BioGRID) [PMID 25281560, 34079125]; H3C1 (IntAct/BioGRID) [PMID 29568061]; H3C10 (IntAct/BioGRID) [PMID 29568061]; H3C11 (IntAct/BioGRID) [PMID 29568061]; H3C12 (IntAct/BioGRID) [PMID 29568061]; H3C2 (IntAct/BioGRID) [PMID 29568061]; H3C3 (IntAct/BioGRID) [PMID 29568061]; H3C4 (IntAct/BioGRID) [PMID 29568061]; H3C6 (IntAct/BioGRID) [PMID 29568061]; H3C7 (IntAct/BioGRID) [PMID 29568061]; H3C8 (IntAct/BioGRID) [PMID 29568061]; KLHL20 (IntAct/BioGRID) [PMID 26186194, 28514442, 33961781]; KRT27 (BioGRID) [PMID 33961781]; LMNA (IntAct/BioGRID) [PMID 29568061].
SPAG7 interacts with LMNB1 (BioGRID) [PMID 34079125]; LXN (IntAct/BioGRID) [PMID 32296183]; NAA40 (BioGRID) [PMID 33916271]; NLE1 (BioGRID) [PMID 26344197]; NONO (BioGRID) [PMID 35831314]; PSMD14 (BioGRID) [PMID 30745168]; RAN (IntAct/BioGRID) [PMID 30021884]; SLC25A32 (IntAct/BioGRID) [PMID 28514442]; TAF1 (BIND) [PMID 12808131]; TERF2IP (BioGRID) [PMID 34079125]; ZRANB1 (BioGRID) [PMID 35944360].